# Craniosynostosis

Organism: Homo sapiens
Source: Human Phenotype Ontology gene annotations

Craniosynostosis refers to the premature closure of the cranial sutures. Primary craniosynostosis refers to the closure of one or more sutures due to abnormalities in skull development, and secondary craniosynostosis results from failure of brain growth.

Genes with this phenotype in their diseases (158):
- PRIM1: primordial dwarfism-immunodeficiency-lipodystrophy syndrome (OMIM:620005, 1/5)
- SMO: Curry-Jones syndrome (ORPHA:1553, frequent)
- GLI3: Greig cephalopolysyndactyly syndrome (ORPHA:380, occasional); Greig cephalopolysyndactyly syndrome (OMIM:175700, 2/55)
- LTBP1: cutis laxa, autosomal recessive, type 2E (OMIM:619451, 6/8)
- CDH11: Branchioskeletogenital syndrome (ORPHA:1299, frequent)
- TRAF7: cardiac, facial, and digital anomalies with developmental delay (OMIM:618164, 3/42)
- TANC2: intellectual developmental disorder with autistic features and language delay, with or without seizures (OMIM:618906, 3/14)
- IFT122: Cranioectodermal dysplasia (ORPHA:1515, frequent)
- ZIC1: craniosynostosis 6 (OMIM:616602, 9/9)
- AHDC1: AHDC1-related intellectual disability-obstructive sleep apnea-mild dysmorphism syndrome (ORPHA:412069, occasional)
- MYH3: contractures, pterygia, and spondylocarpotarsal fusion syndrome 1A (OMIM:178110, 2/7)
- CHD5: parenti-mignot neurodevelopmental syndrome (OMIM:619873, 3/7)
- IFT140: Cranioectodermal dysplasia 5 (OMIM:621180, 1/5); short-rib thoracic dysplasia 9 with or without polydactyly (OMIM:266920, 2/11)
- FGFR1: osteoglophonic dysplasia (OMIM:166250, 7/7); Hartsfield syndrome (ORPHA:2117, very frequent); Trigonocephaly 1 (OMIM:190440); 3 more
- GTF2E2: Trichothiodystrophy (ORPHA:33364, occasional)
- YY1: Gabriele-de Vries syndrome (ORPHA:506358, occasional)
- ORC1: Ear-patella-short stature syndrome (ORPHA:2554, frequent)
- PSAT1: Phosphoserine aminotransferase deficiency, infantile/juvenile form (ORPHA:284417, occasional)
- RTTN: Microcephalic cortical malformations-short stature due to RTTN deficiency (ORPHA:468631, occasional)
- MASP1: 3MC syndrome (ORPHA:293843, frequent)
- ERCC2: Trichothiodystrophy (ORPHA:33364, occasional)
- IPO8: Loeys-Dietz syndrome (ORPHA:60030, frequent)
- CLCN7: Autosomal recessive malignant osteopetrosis (ORPHA:667, very frequent)
- ALX4: Enlarged parietal foramina (ORPHA:60015, very rare); frontonasal dysplasia with alopecia and genital anomaly (OMIM:613451); Craniosynostosis 5 (OMIM:615529, 2/2)
- TGFB2: Loeys-Dietz syndrome (ORPHA:60030, frequent)
- CENPE: Seckel syndrome (ORPHA:808, very frequent)
- SLC2A10: Arterial tortuosity syndrome (ORPHA:3342, frequent)
- CYP26B1: lethal occipital encephalocele-skeletal dysplasia syndrome (OMIM:614416)
- TARS1: Trichothiodystrophy (ORPHA:33364, occasional)
- PIGT: Intellectual disability-seizures-hypophosphatasia-ophthalmic-skeletal anomalies syndrome (ORPHA:369837, occasional)
- HUWE1: intellectual developmental disorder, X-linked, syndromic, Turner type (OMIM:309590, 2/21)
- CEP152: Seckel syndrome (ORPHA:808, very frequent)
- KDM6A: Kabuki syndrome 1 (OMIM:147920, 1/1)
- SLC39A8: SLC39A8-CDG (ORPHA:468699, occasional); SLC39A8-CDG (OMIM:616721, occasional)
- ZNF699: DEGCAGS syndrome (OMIM:619488, 1/13)
- TRAIP: Seckel syndrome (ORPHA:808, very frequent)
- TGFB3: Loeys-Dietz syndrome (ORPHA:60030, frequent)
- NIN: Seckel syndrome (ORPHA:808, very frequent)
- GON4L: Li-Takada-Miyake syndrome (OMIM:621212, 1/1)
- OTUD5: multiple congenital anomalies-neurodevelopmental syndrome, X-linked (OMIM:301056, 3/10)
- CDC45: Ear-patella-short stature syndrome (ORPHA:2554, frequent); Meier-Gorlin syndrome 7 (OMIM:617063, 14/15)
- FBN1: progeroid and marfanoid aspect-lipodystrophy syndrome (OMIM:616914); Shprintzen-Goldberg syndrome (ORPHA:2462, frequent)
- MPLKIP: Trichothiodystrophy (ORPHA:33364, occasional)
- COLEC11: 3MC syndrome 2 (OMIM:265050, 6/10); 3MC syndrome (ORPHA:293843, frequent)
- ORC6: Ear-patella-short stature syndrome (ORPHA:2554, frequent)
- WDR35: cranioectodermal dysplasia 2 (OMIM:613610, 2/2); Cranioectodermal dysplasia (ORPHA:1515, frequent)
- IFT52: Cranioectodermal dysplasia (ORPHA:1515, frequent)
- PPP1CB (protein phosphatase 1 catalytic subunit beta): Noonan syndrome-like disorder with loose anagen hair 2 (OMIM:617506, 1/1)
- HNRNPK: Neurodevelopmental disorder-craniofacial dysmorphism-cardiac defect-skeletal anomalies syndrome due to a point mutation (ORPHA:453504, frequent); Au-Kline syndrome (OMIM:616580); Neurodevelopmental disorder-craniofacial dysmorphism-cardiac defect-skeletal anomalies syndrome due to 9q21.3 microdeletion (ORPHA:352665, frequent)
- CARS1 (cysteinyl-tRNA synthetase 1): Trichothiodystrophy (ORPHA:33364, occasional)
- APC2: Sotos syndrome (ORPHA:821, very rare)
- LRP5 (LDL receptor related protein 5): Osteosclerosis-developmental delay-craniosynostosis syndrome (ORPHA:178377, frequent)
- GNPTAB: mucolipidosis type II (OMIM:252500, 1/7); mucolipidosis type III, alpha/beta (OMIM:252600, 1/1); Mucolipidosis type II (ORPHA:576, frequent)
- SH2B1: Proximal 16p11.2 microdeletion syndrome (ORPHA:261197, very rare)
- NFIX: Marshall-Smith syndrome (OMIM:602535, 1/19); Marshall-Smith syndrome (ORPHA:561, occasional)
- SLC25A24: Fontaine progeroid syndrome (OMIM:612289, 2/2)
- CHST3: Larsen-like syndrome, B3GAT3 type (OMIM:245600, 7/10)
- RBBP8 (RB binding protein 8, endonuclease): Seckel syndrome (ORPHA:808, very frequent)
- B3GALT6: B3GALT6-related spondylodysplastic Ehlers-Danlos syndrome (ORPHA:536467, occasional)
- FLNA: Frontometaphyseal dysplasia (ORPHA:1826, occasional)
- CEP295: Seckel syndrome (ORPHA:808, very frequent)
- PCNT: Seckel syndrome (ORPHA:808, very frequent)
- FAT4: Hennekam syndrome (ORPHA:2136, occasional)
- FLNB: Larsen syndrome (ORPHA:503, occasional)
- WDR19: Cranioectodermal dysplasia (ORPHA:1515, frequent)
- B3GLCT: Peters plus syndrome (OMIM:261540)
- B3GAT3: Larsen-like syndrome, B3GAT3 type (OMIM:245600, 7/10)
- KMT2D: Kabuki syndrome 1 (OMIM:147920, 1/1)
- SLC35A2: SLC35A2-CDG (ORPHA:356961, occasional)
- WDR83OS: neurodevelopmental disorder with variable familial hypercholanemia (OMIM:621016, 1/14)
- TGFBR1: Loeys-Dietz syndrome (ORPHA:60030, frequent); Loeys-Dietz syndrome 1 (OMIM:609192, 18/37)
- MAP3K7 (mitogen-activated protein kinase kinase kinase 7): Frontometaphyseal dysplasia (ORPHA:1826, occasional)
- DMP1: Autosomal recessive hypophosphatemic rickets (ORPHA:289176, frequent); hypophosphatemic rickets, autosomal recessive, 1 (OMIM:241520)
- MAF: Aymé-Gripp syndrome (ORPHA:1272, occasional)
- MEGF8: MEGF8-related Carpenter syndrome (OMIM:614976); Carpenter syndrome (ORPHA:65759, very frequent)
- RFC4: Morimoto-Ryu-Malicdan neuromuscular syndrome (OMIM:621010, 1/1)
- DBR1: Trichothiodystrophy (ORPHA:33364, occasional)
- CDKN1C: IMAGe syndrome (OMIM:614732, 3/11)
- NSD1: Sotos syndrome (ORPHA:821, very rare)
- IFT43: Cranioectodermal dysplasia (ORPHA:1515, frequent)
- ERCC3: Trichothiodystrophy (ORPHA:33364, occasional)
- MED12: FG syndrome type 1 (ORPHA:93932, occasional)
- SON (SON DNA and RNA binding protein): ZTTK syndrome (OMIM:617140, 3/20)
- CDT1: Ear-patella-short stature syndrome (ORPHA:2554, frequent)
- EXTL3: Skeletal dysplasia-T-cell immunodeficiency-developmental delay syndrome (ORPHA:508533, occasional); immunoskeletal dysplasia with neurodevelopmental abnormalities (OMIM:617425, 1/3)
- CTCF (CCCTC-binding factor): CTCF-related neurodevelopmental disorder (ORPHA:363611, occasional)
- AASS: Hyperlysinemia (ORPHA:2203, occasional)
- CEP63: Seckel syndrome (ORPHA:808, very frequent)
- POR: Congenital adrenal hyperplasia due to cytochrome P450 oxidoreductase deficiency (ORPHA:95699, occasional); Antley-Bixler syndrome with genital anomalies and disordered steroidogenesis (OMIM:201750, 2/3)
- DNA2: Seckel syndrome (ORPHA:808, very frequent)
- PAN2: developmental delay with variable cardiac and renal congenital anomalies and dysmorphic facies (OMIM:621384, 1/1)
- MID1: Opitz GBBB syndrome (ORPHA:2745, occasional)
- SETD1A: neurodevelopmental disorder with speech impairment and dysmorphic facies (OMIM:619056, 2/15)
- PHEX: X-linked hypophosphatemia (ORPHA:89936, occasional)
- EBF3: Distal deletion 10q syndrome (ORPHA:96148, very rare)
- IL6ST: hyper-IgE recurrent infection syndrome 4, autosomal recessive (OMIM:618523, 1/1)
- NFIA: 1p31p32 microdeletion syndrome (ORPHA:401986, occasional)
- TMCO1: craniofacial dysmorphism, skeletal anomalies, and impaired intellectual development 1 (OMIM:213980, 2/11)
- RAB23: Carpenter syndrome (ORPHA:65759, very frequent)
- DSE: Musculocontractural Ehlers-Danlos syndrome (ORPHA:2953, occasional)
- CPAP: Seckel syndrome (ORPHA:808, very frequent)
- KPTN: Macrocephaly-developmental delay syndrome (ORPHA:397612, occasional)
- RSPRY1 (ring finger and SPRY domain containing 1): progressive spondyloepimetaphyseal dysplasia-short stature-short fourth metatarsals-intellectual disability syndrome (OMIM:616723, 4/5); Progressive spondyloepimetaphyseal dysplasia-short stature-short fourth metatarsals-intellectual disability syndrome (ORPHA:457395, very frequent)
- TLK2: intellectual developmental disorder, autosomal dominant 57 (OMIM:618050)
- INTS11: neurodevelopmental disorder with motor and language delay, ocular defects, and brain abnormalities (OMIM:620428, 1/1)
- SLC12A6: Corpus callosum agenesis-neuronopathy syndrome (ORPHA:1496, occasional)
- AKT1: Proteus syndrome (ORPHA:744, occasional)
- FGFR3: Saethre-Chotzen syndrome (ORPHA:794, very frequent); Crouzon syndrome-acanthosis nigricans syndrome (OMIM:612247)
- MSX2: craniosynostosis 2 (OMIM:604757, 8/8); Enlarged parietal foramina (ORPHA:60015, very rare)
- FGFR2: Apert syndrome (ORPHA:87, very frequent); Beare-Stevenson cutis gyrata syndrome (OMIM:123790, 1/1); Apert syndrome (OMIM:101200, 36/36); 3 more
- CCBE1 (collagen and calcium binding EGF domains 1): Hennekam syndrome (ORPHA:2136, occasional)
- CDC6: Ear-patella-short stature syndrome (ORPHA:2554, frequent)
- WBP4: NEURODEVELOPMENTAL DISORDER WITH HYPOTONIA, FEEDING DIFFICULTIES, FACIAL DYSMORPHISM, AND BRAIN ABNORMALITIES (OMIM:620852, 1/3)
- SKI: Shprintzen-Goldberg syndrome (ORPHA:2462, frequent); Shprintzen-Goldberg syndrome (OMIM:182212, 18/37)
- OSTM1: Autosomal recessive malignant osteopetrosis (ORPHA:667, very frequent)
- ESCO2: Roberts syndrome (ORPHA:3103, occasional); Roberts-SC phocomelia syndrome (OMIM:268300)
- SMAD3: aneurysm-osteoarthritis syndrome (OMIM:613795, 1/58); Loeys-Dietz syndrome (ORPHA:60030, frequent); Aneurysm-osteoarthritis syndrome (ORPHA:284984)
- FBXO22: Tayoun-Maawali syndrome (OMIM:621184, 3/14)
- NSMCE2: Seckel syndrome (ORPHA:808, very frequent)
- SNX10: Autosomal recessive malignant osteopetrosis (ORPHA:667, very frequent)
- PPP3CA: arthrogryposis, cleft palate, craniosynostosis, and impaired intellectual development (OMIM:618265, 2/2)
- ORC4: Ear-patella-short stature syndrome (ORPHA:2554, frequent)
- NUP85: Seckel syndrome (ORPHA:808, very frequent)
- GPC6: Autosomal recessive omodysplasia (ORPHA:93329, occasional)
- ADAMTS3: Hennekam syndrome (ORPHA:2136, occasional)
- GTF2H5: Trichothiodystrophy (ORPHA:33364, occasional)
- KRT14: Autosomal dominant generalized epidermolysis bullosa simplex, severe form (ORPHA:79396, occasional)
- TGFBR2: Loeys-Dietz syndrome 2 (OMIM:610168, 3/11); Loeys-Dietz syndrome (ORPHA:60030, frequent)
- KRT5: Autosomal dominant generalized epidermolysis bullosa simplex, severe form (ORPHA:79396, occasional)
- COLEC10: 3MC syndrome (ORPHA:293843, frequent)
- TCIRG1: autosomal recessive osteopetrosis 1 (OMIM:259700, 1/1); Autosomal recessive malignant osteopetrosis (ORPHA:667, very frequent)
- DHRS3: craniosynostosis-scoliosis syndrome (OMIM:621499, 1/1)
- DONSON (DNA replication fork stabilization factor DONSON): microcephaly-micromelia syndrome (OMIM:251230)
- ATR: Seckel syndrome (ORPHA:808, very frequent)
- PLK4: Seckel syndrome (ORPHA:808, very frequent)
- EFNB1 (ephrin B1): Craniofrontonasal dysplasia (ORPHA:1520, very frequent)
- CCNQ: syndactyly-telecanthus-anogenital and renal malformations syndrome (OMIM:300707, 2/6)
- ENPP1: Autosomal recessive hypophosphatemic rickets (ORPHA:289176, frequent)
- CEP57 (centrosomal protein 57): mosaic variegated aneuploidy syndrome 2 (OMIM:614114, 1/1)
- GMNN: Ear-patella-short stature syndrome (ORPHA:2554, frequent)
- CWC27: metaphyseal chondrodysplasia-retinitis pigmentosa syndrome (OMIM:250410, 1/10); Brachydactyly-short stature-retinitis pigmentosa syndrome (ORPHA:166035, occasional)
- TNFSF11: Autosomal recessive malignant osteopetrosis (ORPHA:667, very frequent)
- SMAD2: Loeys-Dietz syndrome (ORPHA:60030, frequent)
- STAT3: hyper-IgE recurrent infection syndrome 1, autosomal dominant (OMIM:147060, occasional); Autosomal dominant hyper-IgE syndrome due to STAT3 deficiency (ORPHA:2314, occasional)
- SCARF2: Van den Ende-Gupta syndrome (ORPHA:2460, occasional); van den Ende-Gupta syndrome (OMIM:600920)
- RECQL4: Baller-Gerold syndrome (OMIM:218600, 4/6)
- ALPL: infantile hypophosphatasia (OMIM:241500); childhood hypophosphatasia (OMIM:241510)
- MAN2B1: Alpha-mannosidosis, infantile form (ORPHA:309282, occasional)
- KAT6A: KAT6-related intellectual disability-craniofacial anomalies-cardiac defects syndrome (ORPHA:457193, frequent); autosomal dominant intellectual disability-craniofacial anomalies-cardiac defects syndrome (OMIM:616268)
- B4GALT7 (beta-1,4-galactosyltransferase 7): Ehlers-Danlos syndrome, spondylodysplastic type, 1 (OMIM:130070, 6/8)
- TWIST1: TWIST1-related craniosynostosis (OMIM:123100); Saethre-Chotzen syndrome (ORPHA:794, very frequent); Robinow-Sorauf syndrome (OMIM:180750, 2/2)
- IRX5: craniofacial dysplasia - osteopenia syndrome (OMIM:611174, 3/5)
- SMAD6: craniosynostosis 7 (OMIM:617439)
- AARS1: Trichothiodystrophy (ORPHA:33364, occasional)
- EXOC8: neurodevelopmental disorder with microcephaly, seizures, and brain atrophy (OMIM:619076, 1/3)
- RNF113A (ring finger protein 113A): Trichothiodystrophy (ORPHA:33364, occasional)
- CHST14: Musculocontractural Ehlers-Danlos syndrome (ORPHA:2953, occasional)
- ATRIP: Seckel syndrome (ORPHA:808, very frequent)

Genes in whose patients this phenotype was looked for and not seen (5):
- CILK1 (ciliogenesis associated kinase 1): Cranioectodermal dysplasia 6 (OMIM:621337, 0/5)
- AHDC1 : AHDC1-related intellectual disability - obstructive sleep apnea - mild dysmorphism syndrome (OMIM:615829, 0/5)
- FGFR3 : hypochondroplasia (OMIM:146000, 0/2)
- FLNA : frontometaphyseal dysplasia 1 (OMIM:305620, 0/11)
- POLR1A (RNA polymerase I subunit A): acrofacial dysostosis Cincinnati type (OMIM:616462, 0/15)

Further genes annotated to more specific terms (40):
- AMOTL1 (angiomotin like 1)
- ARVCF (ARVCF delta catenin family member)
- ATP6V1B2 (ATPase H+ transporting V1 subunit B2)
- BMP4 (bone morphogenetic protein 4)
- BPNT2 (3'(2'), 5'-bisphosphate nucleotidase 2)
- CEP120 (centrosomal protein 120)
- COMT (catechol-O-methyltransferase)
- CTSK (cathepsin K)
- DNMT3A (DNA methyltransferase 3 alpha)
- DPF2 (double PHD fingers 2)
- DPH1 (diphthamide biosynthesis 1)
- DPH2 (diphthamide biosynthesis 2)
- EIF4A2 (eukaryotic translation initiation factor 4A2)
- ERF (ETS2 repressor factor)
- FBXO11 (F-box protein 11)
- GLIS3 (GLIS family zinc finger 3)
- GP1BB (glycoprotein Ib platelet subunit beta)
- H4C9 (H4 clustered histone 9)
- HIRA (histone cell cycle regulator)
- IL11RA (interleukin 11 receptor subunit alpha)
- JMJD1C (jumonji domain containing 1C)
- KRAS (KRas proto-oncogene, GTPase)
- P4HB (prolyl 4-hydroxylase subunit beta)
- PIGO (phosphatidylinositol glycan anchor biosynthesis class O)
- POLA1 (DNA polymerase alpha 1, catalytic subunit)
- PTH1R (parathyroid hormone 1 receptor)
- RAC3 (Rac family small GTPase 3)
- RNU12 (RNA, U12 small nuclear)
- RREB1 (ras responsive element binding protein 1)
- SCUBE3 (signal peptide, CUB domain and EGF like domain containing 3)
- SEC24C (SEC24 homolog C, COPII component)
- SEC24D (SEC24 homolog D, COPII component)
- SLC4A10 (solute carrier family 4 member 10)
- SPECC1L (sperm antigen with calponin homology and coiled-coil domains 1 like)
- TBC1D24 (TBC1 domain family member 24)
- TBX1 (T-box transcription factor 1)
- TCF12 (transcription factor 12)
- TCOF1 (treacle ribosome biogenesis factor 1)
- UFD1 (ubiquitin recognition factor in ER associated degradation 1)
- ZEB2 (zinc finger E-box binding homeobox 2)

Identifier: HP:0001363
Synonyms: Cranial suture synostosis; Craniosyostosis; Early fusion of cranial sutures; Premature closure of cranial sutures; Premature suture closure
Parent terms: is a Abnormal calvaria morphology; is a Abnormality of cranial sutures
Child terms with annotated genes: Coronal craniosynostosis (35); Sagittal craniosynostosis (28); Lambdoidal craniosynostosis (20); Orbital craniosynostosis (1); Multiple suture craniosynostosis (12); Squamosal suture synostosis (1)
